Metabolism of folate and pterines
Rattus norvegicus, Reactome, Enrichment Map gene sets

Identifier: 10184995
Note: members projected from human orthologs

Genes (16):
Fpgs Mthfd2l Slc25a32 Mthfd1 Aldh1l2 Slc19a1 Mthfs Dhfr Mthfd2 Shmt1 Shmt2 Slc46a1 Folr2 Mthfr Aldh1l1 Mthfd1l
